# familial adult myoclonic epilepsy 7

Organism: Caenorhabditis elegans
Source: Alliance of Genome Resources disease annotations
Evidence codes: IEA electronic annotation

A familial adult myoclonic epilepsy that has material basis in a heterozygous 5-bp repeat expansion in the RAPGEF2 gene on chromosome 4q32.1.

Associated genes (1):
- pxf-1 (Rap guanine nucleotide exchange factor;Rap guanine nucleotide exchange factor 2): implicated via orthology, IEA based on RAPGEF2 (Hsa)

Identifier: DOID:0111694
Synonyms: BAFME7; BENIGN ADULT FAMILIAL MYOCLONIC EPILEPSY 7; FAME7; familial cortical myoclonic tremor and epilepsy 7; familial cortical myoclonic tremor with epilepsy 7; FCMTE7
Parent terms: is a autosomal dominant disease; is a familial adult myoclonic epilepsy
